# decreased fructose binding

Organism: Schizosaccharomyces pombe
Source: PomBase single-locus phenotype annotations

A molecular function phenotype in which occurrence of fructose binding by a gene product (usually a protein) in a mutant is decreased. The affected gene product may be encoded by the mutated gene, or by a different gene.

Genes whose perturbation gives this phenotype (1):
- hxk1 (hexokinase 1): hxk1-S213N (amino_acid_mutation, Not assayed or wild type, Substance quantification) PMID:9790975

Identifier: FYPO:0002249
Synonyms: reduced fructose binding
Parent terms: is a abnormal monosaccharide binding
